Organism: Danio rerio
Source: Gene Ontology annotations
Aspect: biological process
Evidence codes: IEA electronic annotation

Genes annotated directly (1):
- uox (urate oxidase): involved in, IEA

Further genes annotated to more specific terms (49):
ada, ada2a, ada2b, adpgk2, aldob, aldoca, aldocb, becn1, dnph1, eno1a, eno4, fitm2, gapdh, gck, gpia, gpib, hkdc1, insra, mapda, nt5c2b, nudt15, nudt17, nudt18, nudt7, pde2a,
pde4a, pde4bb, pde8b, pde9ac, pfkla, pfklb, pfkmb, pfkpa, pfkpb, pgam1b, pkma, pkmb, pnp6, samhd1a, sarm1, si:ch73-236c18.8, si:ch73-236c18.9, si:dkey-219c10.4, tpi1a, tpi1b, ugl, urad, uraha, xdh

GO term: purine-containing compound catabolic process
The chemical reactions and pathways resulting in the breakdown of a purine-containing compound, i.e. any compound that contains purine or a formal derivative thereof.
Identifier: GO:0072523
Synonyms: purine and derivative catabolic process; purine-containing compound breakdown; purine-containing compound catabolism; purine-containing compound degradation
Parent terms: is a catabolic process; is a purine-containing compound metabolic process
Child terms with annotated genes: purine nucleobase catabolic process (2); purine nucleoside catabolic process (5); purine nucleotide catabolic process (38); coenzyme A catabolic process (1); urate catabolic process (4); fatty-acyl-CoA catabolic process (1)
